Organism: Drosophila melanogaster
Source: GTRD 18.06
Method: at least one ChIP-seq meta-cluster of the factor in the promoter, -1000 to +100 bp from the transcription start site

Bound genes (246):
5-HT2B AANATL7 Acsf2 Alp5 amon aos AOX3 Apoltp aralar1 asRNA:CR32224 asRNA:CR42871 asRNA:CR43257 asRNA:CR44512 asRNA:CR45612 bbg betaTub97EF bgm bys Ca-alpha1T CBP CG10062 CG10182 CG10237 CG11162 CG11425
CG11655 CG11899 CG12075 CG12355 CG12499 CG12535 CG12643 CG12963 CG13038 CG13047 CG13058 CG13501 CG13829 CG13921 CG13954 CG14118 CG14304 CG14606 CG14636 CG14984 CG15093 CG15506 CG15534 CG15554 CG15784
CG15894 CG16956 CG17075 CG17261 CG17570 CG1764 CG1774 CG1785 CG18273 CG18480 CG18622 CG1946 CG2004 CG2258 CG2930 CG2993 CG30049 CG30411 CG31075 CG31174 CG31259 CG31431 CG31523 CG3156 CG31697
CG32512 CG32625 CG32767 CG33080 CG33181 CG33223 CG33775 CG34038 CG34056 CG34457 CG3819 CG42566 CG4269 CG42784 CG43693 CG43850 CG43894 CG44098 CG4467 CG45064 CG45065 CG4586 CG4607 CG4653 CG4766
CG4829 CG5254 CG5810 CG5973 CG6231 CG6295 CG6415 CG7149 CG7330 CG7458 CG7694 CG8034 CG8563 CG8661 CG8939 CG9394 CG9449 CG9498 CG9673 CG9812 chn Cipc cnc CNT2 Cow
cpo CR33222 Cyp301a1 Cyp317a1 daw Dh31-R dlg1 dnc dpy Drip edin FBgn0028336 FBgn0259822 fbl for fray Gnmt Hs3st-A Hsp110 in ine IP3K2 ITP Kah Kal1
Karl Keap1 Lip4 lncRNA:CR31840 lncRNA:CR42657 lncRNA:CR42794 lncRNA:CR43882 lncRNA:CR44133 lncRNA:CR44498 lncRNA:CR44619 lncRNA:CR44757 lncRNA:CR44867 lncRNA:CR44868 lncRNA:CR45018 lncRNA:CR45119 lncRNA:CR45382 lncRNA:CR45585 lncRNA:iab4 LPCAT M7BP Mad magu Mal-A3 Mal-A4 Mdr50
Mf mir-2492 Mnr MYPT-75D Ncc69 ND-ASHI nej Nemp Nep6 Nepl19 Nepl20 Nuak Oatp33Ea Obp99b org-1 OtopLa otu out Pcyt1 Pde6 Pfrx PGRP-LB ph-p PHDP pico
pigs porin prage Ptp36E Ptp99A Ptpmeg2 pug r Reg-5 Reph RluA-1 RpS6 Rtc1 Sclp Setd3 sff sgll Sgt slam slgA sls SmydA-3 snoRNA:abba-a snoRNA:Or-aca2 snRNA:U4:38AB
Spn srp su(r) Svil Synj Syx4 tim Tim17a2 Timp tnc Tob Toll-9 tRNA:Ile-AAT-1-9 Tsp29Fb Tsp42Eq Tsp42Er Ugt35C1 upd2 wake wor yin

Factor: cwo (clockwork orange)
